# Field CA2, stratum pyramidale

Organism: Mus musculus (genes given as human orthologs)
Source: Harmonizome dataset Allen Brain Atlas Adult Mouse Brain Tissue Gene Expression Profiles
Set type: tissue
Association: gene-tissue associations by differential expression of gene across tissues
Measurement: gene expression by in situ hybridization

High expression (324):
FIBCD1, SLC9A2, LATS2, AK4, ZER1, CHRD, EGLN3, PDE11A, KSR1, FYB2, TGFB2, CPT1C, SPINK8, LPL, DYRK2, CPNE2, COMMD1, ARHGEF26, FOXG1, DOCK4, PLXNA1, SEPTIN9, DIO3, TOMM34, SEMA3E,
ARPC5, RBM22, ALAS1, SLC9A4, SERTM1, SH3RF1, ST6GALNAC2, GPR161, RCHY1, ZDHHC23, HTR3A, RRS1, EFNA3, PRKCA, CFAP45, PKP2, UNC5A, GRIA1, PTPRG, GRP, ACKR3, SLC1A1, STIM2, PHF20, GNPTAB,
GOSR1, ZXDC, CD8A, MCU, PORCN, ARHGAP39, ATP6V1G2, IP6K1, SNX2, CIDEA, SLC16A2, PCDH19, CDC37, CNIH2, TRPC4, PCDH20, EHD3, RSPO1, FGF2, TNRC6C, CSTF2T, KPNA3, PPM1E, KIF1C, SLC44A5,
RAPGEF2, ACTR3, CCBE1, ADAM15, NEK1, DGKG, RAB3IP, CHST11, WASF1, CTTN, NRP1, TNMD, CHD3, EIF3G, PDHA1, TBC1D19, WFDC2, RPL22, STARD5, HMCES, ADCY9, GPATCH8, CHST2, AK5, MAS1,
ABCE1, SYCE2, NAT14, GABRA5, BMAL2, THBS4, ESYT2, RTP4, PAWR, ELFN2, OLFML2B, PPP1R15B, UNC93A, GABRA2, FGF5, FKBP1A, KCNJ6, PSD3, TCF4, SLC36A2, NUMBL, FER, SLIT3, SEPHS1, VIT,
ARL15, THPO, GRID1, RAPGEF5, SDHB, BCL9, MCUR1, CBY3, CSNK1A1, SIPA1L3, PFN1, NSMCE3, IPO11, CRTAC1, SLC4A7, PRRC1, ARHGEF28, NUPR2, IQGAP2, GLRX2, MIMS2, FLAD1, EFNA1, MATN2, EPHA4,
RNF182, U2AF2, COQ8A, ZEB2, ANXA7, TSPAN3, NR4A3, ARF1, KCTD6, MDP1, SLC8A1, USP46, NPR3, LRRC8D, VPS26A, LARGE1, COL4A1, SLITRK4, CDH11, CPNE7, ITGBL1, MPHOSPH6, SHTN1, CACNG8, PSMD3,
FOXN2, SNX12, NGF, DOK2, RNF128, GSE1, ARHGEF25, ANXA9, AFP, HES1, GCFC2, ASIC2, OCIAD2, TOP2B, IGFBP4, TXNDC15, RMND5B, TSPAN33, MSRB2, FBXW4, SCHIP1, PKM, SHISA6, RARG, ZNF277,
GMEB1, INSIG2, LGALS3BP, ENTREP2, GRIN2A, MMD, CERS1, TSPAN13, NFIB, KHDRBS3, OCA2, THBS3, PRKAG2, GPKOW, PARP1, ARPC2, FOXD1, IPMK, DSTN, ACSS1, MRPL53, HNRNPK, NEUROD6, GRIK4, CLIP1,
CD47, HABP2, DYNLL1, TMEM72, CAMK1D, SUPT6H, SELENOW, SSTR4, PYGO1, IFNGR2, CHIT1, WDR5, TBCD, CYC1, LRRN2, TCEAL5, DNAH9, PLPPR1, CRIM1, LIPN, HPCA, FAAH, CA12, WDR13, USF1,
DHX33, POPDC1, DR1, KIFBP, PCNX1, SLC12A4, LMAN2L, MYO5B, C8orf34, USP53, MRPL50, CHRNA7, C2CD5, SERBP1, STC2, TNFAIP6, PJA2, ERRFI1, CAMTA2, EIF2AK3, CLBA1, TM9SF2, DPAGT1, AHDC1, NXT1,
LY6E, HNRNPAB, GSTO1, PTP4A2, CRYM, PHF14, ECHDC2, RAB28, STK38, CAMSAP2, MED10, ECRG4, UBE2G2, CBL, GALNT16, BRAF, SUSD6, NVL, TRAIP, TMEM98, RECQL4, SH3BP5, RSPO2, RAB26, MINDY3,
GRHL1, EXOC4, PCK2, SDCCAG8, PDE1A, PXDN, HNRNPC, HDAC4, TPM3, MRPL38, MRPL11, SSX2IP, IFT38, MGAT4A, ADNP2, PTPRU, GABRB3, ROGDI, CORO2B, ARGLU1, OSBPL6, ARF3, CNIH3, API5

Low expression (328):
PBK, MARVELD3, SPRYD7, KYAT1, KCTD19, TRAF4, MEFV, OR52L1, LLPH, NRG2, RNF152, HMGCLL1, VSIG2, SCAPER, PRUNE2, SCGB3A2, UGT1A4, ARHGEF15, NOVA1, SLC8A3, CCR6, SLC26A3, PTGDR2, PLD1, CACNG4,
GLRA3, LOC100505478, SMC1B, GDF2, PLCXD2, ILDR1, GPR75, LY6G6D, PEAR1, DNMBP, SOX17, IRAK3, KLHL1, TP63, GPR65, SAMD3, GSTCD, LRIG3, RPL12, DCAF12L2, CAMK2D, PAX3, ZSCAN10, C6orf118, DYNLT5,
TNFRSF8, NHERF2, PRF1, CYTIP, OGFOD3, FGF8, TRIM47, MAPK12, FAM209B, SELE, PTGFR, ZSCAN29, GRIP2, GOLT1A, GPR153, GMNN, C16orf95, PROCR, USP50, OR4K1, NPFFR2, LPIN1, IFNA4, CD48, NCAPG2,
LOC102723899, CLEC4M, CIDEB, CCR2, CYTH4, MEI1, TBXA2R, SLC12A3, PACSIN2, ZBTB7B, LRP2BP, GLB1L, PACC1, GPR139, CNTN5, SAMD4A, ADAM20, SLC6A14, LEF1, ARMCX6, TAS2R41, SYK, IRX4, TNFRSF14, TMEM41B,
PLPP4, FNDC8, MCPH1, TCF21, DRD3, MS4A2, GALNT13, JAM2, HK2, C16orf78, SFPQ, UTS2, TRIM66, VWA8, TLR7, VPS37A, NRTN, GPHA2, RGS7, ZNF276, BPIFA3, MICAL3, TPGS2, MSTO1, TMEM121,
KCNH8, VIPR2, FIGN, AMDHD1, ISL1, GLYAT, PRIMPOL, SPINT4, FAM20C, PAPPA, CDH23, FAM163A, EGR4, DENND2C, PBX3, GPR119, SHE, TMOD1, OR52B2, VWA5B2, CLDN7, USP43, S1PR2, SPATS1, RND1,
ALMS1, ABTB2, ARRB1, SYPL2, IMPDH1, SERPINA12, KCNT1, RELB, CCIN, SLC12A1, SFTPC, ADCYAP1, CLEC10A, SMIM20, MMP1, FABP12, FGF23, ADISSP, PHACTR4, MACROH2A2, MAOA, CNTN6, TLR2, PUDP, G6PD,
MOB3B, ARHGEF10L, TKTL1, GPR6, PLP2, DDHD1, TRIM26, SLC22A2, SEPTIN10, PTCHD1, RDH12, GCNT2, FAM193A, RPH3A, SESN3, OTOP3, PSEN1, KCNA7, CMC1, GPR141, LRRC26, BCL2, NPC1L1, MYOT, GIPC2,
PGAP1, KASH5, FERMT3, B4GALT5, GBX2, FKBP11, ABHD10, CPXM1, RRM1, PIWIL4, RTL8C, ZDHHC22, FBXO17, HAUS4, ACOT4, SPAG11B, ARID1A, OAS2, PTF1A, SCN10A, NUDT4, PABPC4L, HUS1, SLC45A2, KGD4,
TFB1M, GPR82, PPP4R1, PLIN4, TTF2, CTNNA3, SAMD11, WNT3, APLN, HIP1R, ZFHX3, FHOD3, PXK, UNC45B, CD248, MBIP, TEX36, HHATL, CDH20, ZNF385A, SAT1, PRSS56, CRLF2, PLA2G2D, TIMM22,
OR7C1, PDP2, PIP5KL1, KLHL10, PROS1, PAQR7, SLC30A10, TEAD4, CSDC2, KITLG, DGKI, TPO, IRF7, ACAP1, SACK1B, TRIM31, DYDC1, ATP2B3, CEACAM20, BCAS1, DISP1, ATOH1, MBOAT1, ATP8B2, RAC2,
CER1, TTC39A, SCRN2, CDYL2, OR10J5, POC1B, E2F1, KDELR2, RANGAP1, RIC8B, TMEM145, MAB21L2, KCNH2, CLDN14, RASGRP4, ACSBG1, MOK, WDPCP, GLRA4, XKR6, PLSCR5, ADAMTS18, SLC16A8, CPTP, ANXA4,
ANKRD34C, NSUN3, OR10V1, EVL, XPNPEP2, AKAP12, VAV1, SLAIN1, PSMG2, PCDHB12, ZNF358, PITPNM3, SLC6A12, IL38, GPX5, PHACTR3, CHML, DHRS9, EMC8, ALDH1A1, KIRREL2, HTR5A, NXPE4, CORO6, MYO10,
VAT1, HELQ, ANTKMT
